# response to interleukin-4

Organism: Canis lupus familiaris
Source: Gene Ontology annotations
Aspect: biological process
Evidence codes: IEA electronic annotation

Any process that results in a change in state or activity of a cell or an organism (in terms of movement, secretion, enzyme production, gene expression, etc.) as a result of an interleukin-4 stimulus.

Genes annotated directly (2):
- CITED1 (Cbp/p300 interacting transactivator with Glu/Asp rich carboxy-terminal domain 1): involved in, IEA
- JAK3 (Janus kinase 3): involved in, IEA

Further genes annotated to more specific terms (10):
RUFY4 LEF1 STAT6 STAT5A JAK1 DCSTAMP GATA3 SHPK IL4R IL4

Identifier: GO:0070670
Synonyms: response to IL-4
Parent terms: is a response to cytokine
Child terms with annotated genes: cellular response to interleukin-4 (11)
